Set: PMC7999907 F3
Species: Homo sapiens
Database: Enrichr library PFOCR Pathways 2023
Study: PMC7999907
Set type: genes read from a pathway figure of a published paper
Resource: https://pfocr.wikipathways.org/

Genes (10):
- APC (APC regulator of Wnt signaling pathway)
- CD36 (CD36 molecule (CD36 blood group))
- FASN (fatty acid synthase)
- HIF1A (hypoxia inducible factor 1 subunit alpha)
- IDH2 (isocitrate dehydrogenase (NADP(+)) 2)
- LDHA (lactate dehydrogenase A)
- PFKL (phosphofructokinase, liver type)
- PPARGC1B (PPARG coactivator 1 beta)
- STAT3 (signal transducer and activator of transcription 3)
- VHL (von Hippel-Lindau tumor suppressor)
